Organism: Homo sapiens
Source: miEAA, MNDR precursor

microRNAs (412):
hsa-let-7b, hsa-let-7c, hsa-let-7d, hsa-let-7e, hsa-let-7g, hsa-let-7i, hsa-mir-100, hsa-mir-106a, hsa-mir-106b, hsa-mir-107, hsa-mir-10a, hsa-mir-10b, hsa-mir-1179, hsa-mir-1180, hsa-mir-1181, hsa-mir-1183, hsa-mir-1202, hsa-mir-1207, hsa-mir-122, hsa-mir-1224, hsa-mir-1227, hsa-mir-1228, hsa-mir-1229, hsa-mir-1231, hsa-mir-1234,
hsa-mir-1236, hsa-mir-1245a, hsa-mir-1245b, hsa-mir-1246, hsa-mir-1247, hsa-mir-1249, hsa-mir-1256, hsa-mir-1258, hsa-mir-125a, hsa-mir-126, hsa-mir-1260a, hsa-mir-1266, hsa-mir-127, hsa-mir-1271, hsa-mir-1273c, hsa-mir-1275, hsa-mir-1286, hsa-mir-1287, hsa-mir-1290, hsa-mir-1293, hsa-mir-1296, hsa-mir-1297, hsa-mir-1299, hsa-mir-1301, hsa-mir-1303,
hsa-mir-1305, hsa-mir-130a, hsa-mir-130b, hsa-mir-132, hsa-mir-1322, hsa-mir-1323, hsa-mir-133b, hsa-mir-134, hsa-mir-135b, hsa-mir-136, hsa-mir-139, hsa-mir-140, hsa-mir-141, hsa-mir-142, hsa-mir-143, hsa-mir-144, hsa-mir-145, hsa-mir-1469, hsa-mir-146a, hsa-mir-146b, hsa-mir-1471, hsa-mir-147a, hsa-mir-147b, hsa-mir-148a, hsa-mir-148b,
hsa-mir-149, hsa-mir-150, hsa-mir-151a, hsa-mir-151b, hsa-mir-152, hsa-mir-154, hsa-mir-155, hsa-mir-15a, hsa-mir-15b, hsa-mir-17, hsa-mir-181c, hsa-mir-181d, hsa-mir-182, hsa-mir-1827, hsa-mir-183, hsa-mir-185, hsa-mir-186, hsa-mir-187, hsa-mir-188, hsa-mir-18a, hsa-mir-18b, hsa-mir-1909, hsa-mir-190a, hsa-mir-190b, hsa-mir-191,
hsa-mir-1915, hsa-mir-192, hsa-mir-193a, hsa-mir-193b, hsa-mir-195, hsa-mir-196b, hsa-mir-197, hsa-mir-198, hsa-mir-199b, hsa-mir-19a, hsa-mir-200a, hsa-mir-200b, hsa-mir-200c, hsa-mir-202, hsa-mir-204, hsa-mir-205, hsa-mir-208a, hsa-mir-208b, hsa-mir-20a, hsa-mir-20b, hsa-mir-21, hsa-mir-210, hsa-mir-211, hsa-mir-2110, hsa-mir-212,
hsa-mir-214, hsa-mir-215, hsa-mir-216a, hsa-mir-216b, hsa-mir-217, hsa-mir-22, hsa-mir-221, hsa-mir-222, hsa-mir-223, hsa-mir-224, hsa-mir-2355, hsa-mir-23a, hsa-mir-23b, hsa-mir-25, hsa-mir-26b, hsa-mir-27a, hsa-mir-27b, hsa-mir-28, hsa-mir-2861, hsa-mir-296, hsa-mir-297, hsa-mir-298, hsa-mir-299, hsa-mir-29a, hsa-mir-29c,
hsa-mir-300, hsa-mir-301a, hsa-mir-301b, hsa-mir-302a, hsa-mir-302b, hsa-mir-302c, hsa-mir-302d, hsa-mir-302e, hsa-mir-302f, hsa-mir-30a, hsa-mir-30b, hsa-mir-30d, hsa-mir-30e, hsa-mir-31, hsa-mir-3148, hsa-mir-3151, hsa-mir-3163, hsa-mir-3186, hsa-mir-3196, hsa-mir-32, hsa-mir-320a, hsa-mir-320e, hsa-mir-323a, hsa-mir-323b, hsa-mir-324,
hsa-mir-325, hsa-mir-326, hsa-mir-328, hsa-mir-330, hsa-mir-331, hsa-mir-335, hsa-mir-337, hsa-mir-338, hsa-mir-339, hsa-mir-33a, hsa-mir-33b, hsa-mir-340, hsa-mir-342, hsa-mir-345, hsa-mir-346, hsa-mir-34a, hsa-mir-34b, hsa-mir-34c, hsa-mir-361, hsa-mir-362, hsa-mir-363, hsa-mir-365a, hsa-mir-365b, hsa-mir-367, hsa-mir-369,
hsa-mir-370, hsa-mir-371a, hsa-mir-372, hsa-mir-373, hsa-mir-374a, hsa-mir-374b, hsa-mir-375, hsa-mir-376b, hsa-mir-376c, hsa-mir-377, hsa-mir-378a, hsa-mir-378b, hsa-mir-378c, hsa-mir-378e, hsa-mir-378f, hsa-mir-378g, hsa-mir-378h, hsa-mir-378i, hsa-mir-379, hsa-mir-381, hsa-mir-382, hsa-mir-383, hsa-mir-384, hsa-mir-3940, hsa-mir-409,
hsa-mir-410, hsa-mir-411, hsa-mir-421, hsa-mir-422a, hsa-mir-423, hsa-mir-424, hsa-mir-425, hsa-mir-4257, hsa-mir-429, hsa-mir-4306, hsa-mir-431, hsa-mir-432, hsa-mir-433, hsa-mir-448, hsa-mir-449a, hsa-mir-449b, hsa-mir-449c, hsa-mir-450b, hsa-mir-451a, hsa-mir-451b, hsa-mir-452, hsa-mir-454, hsa-mir-455, hsa-mir-483, hsa-mir-484,
hsa-mir-485, hsa-mir-487a, hsa-mir-487b, hsa-mir-488, hsa-mir-489, hsa-mir-490, hsa-mir-491, hsa-mir-492, hsa-mir-493, hsa-mir-494, hsa-mir-495, hsa-mir-497, hsa-mir-498, hsa-mir-499a, hsa-mir-499b, hsa-mir-500a, hsa-mir-500b, hsa-mir-501, hsa-mir-502, hsa-mir-503, hsa-mir-504, hsa-mir-505, hsa-mir-506, hsa-mir-507, hsa-mir-508,
hsa-mir-510, hsa-mir-511, hsa-mir-513b, hsa-mir-513c, hsa-mir-517a, hsa-mir-517c, hsa-mir-518b, hsa-mir-518c, hsa-mir-518e, hsa-mir-518f, hsa-mir-519b, hsa-mir-519c, hsa-mir-519d, hsa-mir-519e, hsa-mir-520a, hsa-mir-520b, hsa-mir-520c, hsa-mir-520d, hsa-mir-520e, hsa-mir-520f, hsa-mir-520g, hsa-mir-520h, hsa-mir-522, hsa-mir-523, hsa-mir-524,
hsa-mir-525, hsa-mir-526b, hsa-mir-527, hsa-mir-532, hsa-mir-539, hsa-mir-542, hsa-mir-544a, hsa-mir-544b, hsa-mir-545, hsa-mir-548b, hsa-mir-548c, hsa-mir-551a, hsa-mir-552, hsa-mir-557, hsa-mir-561, hsa-mir-564, hsa-mir-567, hsa-mir-569, hsa-mir-570, hsa-mir-571, hsa-mir-572, hsa-mir-574, hsa-mir-575, hsa-mir-577, hsa-mir-582,
hsa-mir-583, hsa-mir-584, hsa-mir-589, hsa-mir-590, hsa-mir-591, hsa-mir-592, hsa-mir-593, hsa-mir-595, hsa-mir-596, hsa-mir-598, hsa-mir-599, hsa-mir-600, hsa-mir-601, hsa-mir-602, hsa-mir-603, hsa-mir-605, hsa-mir-608, hsa-mir-610, hsa-mir-611, hsa-mir-612, hsa-mir-614, hsa-mir-615, hsa-mir-616, hsa-mir-617, hsa-mir-619,
hsa-mir-621, hsa-mir-622, hsa-mir-624, hsa-mir-625, hsa-mir-627, hsa-mir-628, hsa-mir-629, hsa-mir-630, hsa-mir-632, hsa-mir-633, hsa-mir-635, hsa-mir-636, hsa-mir-637, hsa-mir-638, hsa-mir-640, hsa-mir-641, hsa-mir-642a, hsa-mir-642b, hsa-mir-646, hsa-mir-647, hsa-mir-648, hsa-mir-650, hsa-mir-652, hsa-mir-654, hsa-mir-655,
hsa-mir-657, hsa-mir-658, hsa-mir-659, hsa-mir-660, hsa-mir-661, hsa-mir-662, hsa-mir-663a, hsa-mir-663b, hsa-mir-668, hsa-mir-671, hsa-mir-675, hsa-mir-708, hsa-mir-711, hsa-mir-718, hsa-mir-744, hsa-mir-758, hsa-mir-760, hsa-mir-765, hsa-mir-766, hsa-mir-767, hsa-mir-769, hsa-mir-873, hsa-mir-874, hsa-mir-885, hsa-mir-922,
hsa-mir-92b, hsa-mir-93, hsa-mir-933, hsa-mir-935, hsa-mir-938, hsa-mir-942, hsa-mir-944, hsa-mir-95, hsa-mir-96, hsa-mir-98, hsa-mir-99a, hsa-mir-99b

microRNA set: Francisella
